Organism: Mus musculus
Source: Enrichr library MGI Mammalian Phenotype Level 4 2024
Set type: genes associated with a phenotype
Resource: http://www.informatics.jax.org/

Genes (22):
Adgrg1 Aifm1 Cacna1g Cdk5 Gm2a Gnas Gnptab Grid2 Hgs Idua Kcnj6 Kif14 Mid1 Plxnb2 Pnkp Pomk Pura Reln Sumf1 Trp53 Wnt1 Zfp423

Gene list: Abnormal Cerebellar Cortex Morphology MP:0004097
